# negative regulation of intrinsic apoptotic signaling pathway by p53 class mediator

Organism: Homo sapiens
Source: Harmonizome dataset GO Biological Process Annotations 2023
Set type: biological process
Association: gene-biological process associations from curated gene annotations
Measurement: association by literature curation

Any process that stops, prevents or reduces the frequency, rate or extent of intrinsic apoptotic signaling pathway by p53 class mediator. (Gene Ontology, GO_1902254)

Genes (17):
KDM1A, SIRT1, MARCHF7, PRKN, ZNF385A, TRIAP1, PTTG1IP, AMH, MUC1, TAF9, ARMC10, BCL2, MDM2, CD44, CD74, ING2, TAF9B

Link: http://amigo.geneontology.org/amigo/term/GO_1902254
